microRNA set: Rbm24
Species: Mus musculus
Database: miEAA, miRTarBase mature

microRNAs (1):
- mmu-miR-9-5p
